Organism: Rattus norvegicus
Source: Reactome, Enrichment Map gene sets
Note: members projected from human orthologs

Genes (22):
- Akt2 (AKT serine/threonine kinase 2)
- Gng4 (G protein subunit gamma 4)
- Gng12 (G protein subunit gamma 12)
- Pik3cg (phosphatidylinositol-4,5-bisphosphate 3-kinase, catalytic subunit gamma)
- Gnb3 (G protein subunit beta 3)
- Gnb1 (G protein subunit beta 1)
- Gng10-ps1 (G protein subunit gamma 10, pseudogene 1)
- Pik3r6 (phosphoinositide-3-kinase, regulatory subunit 6)
- Gnb5 (G protein subunit beta 5)
- Akt3 (AKT serine/threonine kinase 3)
- Gng11 (G protein subunit gamma 11)
- Gng7 (G protein subunit gamma 7)
- Gngt1 (G protein subunit gamma transducin 1)
- Rhoa (ras homolog family member A)
- Gnb4 (G protein subunit beta 4)
- Pdpk1 (3-phosphoinositide dependent protein kinase-1)
- Gnb2 (G protein subunit beta 2)
- Gng3 (G protein subunit gamma 3)
- Pik3r5 (phosphoinositide-3-kinase, regulatory subunit 5)
- Akt1 (AKT serine/threonine kinase 1)
- Gng5 (G protein subunit gamma 5)
- Gng8 (G protein subunit gamma 8)

Pathway: G beta:gamma signalling through PI3Kgamma
Identifier: R-RNO-392451.1
